Organism: Homo sapiens
Source: Harmonizome dataset GeneRIF Biological Term Annotations
Set type: biological term
Association: gene-biological term associations from literature-supported statements describing functions of genes
Measurement: association by literature curation

Genes (11):
ADAR AKT1 CCNT1 CD28 DUSP1 EIF2AK2 ELAVL1 IL13 IL2 ILF2 ILF3

Gene set: nf90
